nuclear division
Dictyostelium discoideum, Gene Ontology annotations

The division of a cell nucleus into two nuclei, with DNA and other nuclear contents distributed between the daughter nuclei.

Identifier: GO:0000280
Parent terms: is a organelle fission
Child terms with annotated genes: meiotic nuclear division (25); mitotic nuclear division (36)
Aspect: biological process
Evidence codes: IEA electronic annotation; IMP mutant phenotype

Genes annotated directly (2):
- DDB_G0290325 (hypothetical protein): involved in, IEA
- kif12 (kinesin family member 12): acts upstream of or within, IMP PMID:15546981

Further genes annotated to more specific terms (60):
tubC, DDB_G0284227, DDB_G0278587, DDB_G0279111, smc4, BRIP1, nudE, DDB_G0284175, DDB_G0278701, DDB_G0292066, DDB_G0285313, DDB_G0270150, ndc80, DDB_G0268216, H3a, mad1, DDB_G0291894, DDB_G0275129, DDB_G0293984, DDB_G0270100, DDB_G0276779, H3v1, smc2, DDB_G0281419, rad54b,
mus81, kif4, DDB_G0285287, mnd1, DDB_G0277133, kif2, rad54, kif13, dhcA, DDB_G0288819, DDB_G0269498, top2, H3c, DDB_G0284387, sun1, DDB_G0280249, DDB_G0284147, top2mt, DDB_G0279329, DDB_G0284219, kif10, ercc4, gskA, DDB_G0284139, DDB_G0284507,
hop2, DDB_G0273139, DDB_G0290509, DDB_G0291285, DDB_G0288725, DDB_G0284275, DDB_G0273611, H3b, H3v2, msh5
